GO term: regulation of cytoplasmic translational fidelity
Species: Candida parapsilosis CDC317
Database: Gene Ontology annotations
Description: Any process that modulates the ability of the cytoplasmic translational apparatus to interpret the genetic code.
Identifier: GO:0140018
Parent terms: is a regulation of translational fidelity; is a regulation of cytoplasmic translational elongation
Aspect: biological process
Evidence codes: IEA electronic annotation

Genes annotated directly (3):
- CPAR2_201860 (Elongator subunit): acts upstream of or within, IEA
- CPAR2_403140 (Elongator subunit): acts upstream of or within, IEA
- ELP3 (Elongator subunit): acts upstream of or within, IEA
